microtubule end
Rattus norvegicus, Gene Ontology annotations

Any end of a microtubule. Microtubule ends differ in that the so-called microtubule plus-end is the one that preferentially grows by polymerization, with respect to the minus-end.

Identifier: GO:1990752
Parent terms: is a cellular anatomical structure; part of microtubule
Child terms with annotated genes: microtubule plus-end (25); microtubule minus-end (6); mitotic spindle astral microtubule end (3)
Aspect: cellular component
Evidence codes: IBA biological aspect of ancestor; IEA electronic annotation; ISO sequence orthology

Genes annotated directly (3):
- Nav3 (neuron navigator 3): colocalizes with, IBA; IEA | located in, ISO
- Camsap2 (calmodulin regulated spectrin-associated protein family, member 2): located in, IEA; ISO
- Kif18b (kinesin family member 18B): located in, IEA; ISO

Further genes annotated to more specific terms (29):
Abraxas2 Aspm Camsap1 Camsap3 Cdk5rap2 Ckap5 Clasp2 Clip1 Clip2 Clip3 Dctn1 Dst Dstl1 Gas2l1 Gas2l2 Kif2c Kif3c Knstrn Mapre1 Mapre2 Mapre3 Misp Nckap5l Numa1 Pde4dip
Slain1 Slain2 Spag5 Tuba1a
